# wsh-as-nuclear

Organism: Homo sapiens
Source: Enrichr library Enrichr Users Contributed Lists 2020
Set type: gene lists contributed by users
Resource: https://maayanlab.cloud/Enrichr

Genes (350):
ABCF1, ACAD9, ACIN1, ACP1, AFP, AHNAK, ALYREF, ANP32E, API5, ARGLU1, ARL6IP4, ATAD3A, ATAD3B, ATAD3C, ATP2A2, ATXN10, AZGP1, BAG2, BANF1, BCAS2, BCL2L2, BCLAF1, BPIFB1, BRIX1, BYSL,
CBX1, CCAR1, CCDC136, CCDC8, CCT3, CCT4, CCT6A, CDC40, CDC73, CDKN2A, CFAP20, CFL1, CHD4, CHTOP, COL14A1, COX4I1, COXFA4, CSDE1, CTTN, DAZAP1, DCTN2, DDOST, DDX41, DDX42, DDX51,
DHCR7, DHX36, DHX40, DIS3, DNAAF5, DNAJA1, DNAJA2, DNAJC17, DNAJC7, DPM1, DSP, DSTN, DYNLL1, EEF1B2, EEF1D, EEF1G, EIF2S1, EIF2S3, EIF2S3B, EIF3D, EIF3E, EIF5A, EIF5AL1, EIF6, ELOC,
EPB41L4B, FAR1, FASN, FAU, FLG2, FOXRED1, FRG1, FUS, GAPDH, GSG1, GTF3C1, GTF3C3, GTF3C4, GTF3C5, HADHA, HADHB, HBA1, HBA2, HCFC1, HDAC1, HEATR3, HNRNPA0, HNRNPA2B1, HNRNPAB, HNRNPD,
HNRNPF, HNRNPH2, HNRNPL, HNRNPLL, HSPA8, HSPBP1, IGHV1-18, IGHV1-24, IGHV1-58, IK, ILKAP, IPO4, IPO7, JUP, KRT10, KRT14, KRT16, KRT17, KRT79, KRT9, LMNA, MAD2L1BP, MAGOHB, MATR3, MAZ,
MCM3, MDGA2, MFAP1, MITD1, MOGS, MPG, MRPL4, MRPS27, MRPS34, MSH2, MSH6, NCBP1, NCBP2, NCBP2L, NHP2, NKAP, NME1, NME4, NOC4L, NR2F1, NSUN2, NSUN5, NSUN5P2, NUP93, NXF1,
PABPC1, PABPC3, PCBP2, PCNA, PDCD11, PDCD6, PDHB, PFN1, PFN2, PGAM5, PGK1, PHF5A, PIN4, PKM, POLD1, POLDIP2, POLE, PPA1, PPIB, PPIG, PPIL4, PPP1CA, PPP2R1A, PQBP1, PRDX2,
PRDX6, PRKDC, PRMT1, PRPF31, PSMA1, PSMA2, PSMA3, PSMA4, PSMA5, PSMA6, PSMB5, PSMB6, PSMC1, PSMC2, PSMD1, PSMD11, PSMD13, PSMD14, PSMD2, PSMD3, PSMD8, PTBP1, PTPN1, PUF60, RAB7A,
RACK1, RAD23B, RALY, RAN, RANBP2, RANGAP1, RAVER1, RBBP4, RBM15, RBM22, RFC5, RNASEH2C, RNH1, RNMT, RNPS1, RPA3, RPL10A, RPL12, RPL13, RPL13A, RPL14, RPL15, RPL17, RPL18A, RPL21,
RPL22, RPL23, RPL23A, RPL26, RPL26L1, RPL27, RPL27A, RPL28, RPL29, RPL3, RPL30, RPL35A, RPL36, RPL38, RPL4, RPL5, RPL6, RPL7, RPL8, RPLP0, RPLP0P6, RPLP2, RPN1, RPS11, RPS12,
RPS13, RPS14, RPS15A, RPS16, RPS17, RPS18, RPS19, RPS19BP1, RPS2, RPS20, RPS21, RPS23, RPS24, RPS26, RPS26P11, RPS27, RPS28, RPS3A, RPS4X, RPS6, RPS8, RPS9, RPSA, RPSA2, RTCB,
RTRAF, RUVBL1, SAFB, SAP18, SDHB, SEC61A1, SEC61B, SF1, SF3B4, SKP1, SLC1A5, SLC25A22, SLC25A3, SLC25A5, SLIRP, SMARCE1, SMC2, SMC4, SMCHD1, SMNDC1, SMU1, SND1, SNRNP27, SNRNP40, SNRPD1,
SNRPF, SPOUT1, SRM, SRSF1, SRSF4, SRSF5, SRSF9, SSBP1, SSR1, STRAP, STUB1, SUB1, SYNCRIP, TECR, TFAM, TFG, TFIP11, THOC7, TIA1, TIMM50, TMEM33, TMPO, TOE1, TP53, TRA2A,
TSPAN10, TTLL12, TUBA1A, TUBA4A, TUBB, TUBB4B, TUFM, U2AF1, U2SURP, UBL5, UTP18, VCP, VDAC2, WDHD1, WDR43, WDR70, XRCC5, XRCC6, YBX3, YME1L1, YTHDF2, YWHAE, YWHAZ, ZMAT2, ZNF638
